Abnormal Patella Morphology MP:0005353
Mus musculus, Enrichr library MGI Mammalian Phenotype Level 4 2024

Set type: genes associated with a phenotype
Resource: http://www.informatics.jax.org/

Genes (10):
Ccn3, Col9a1, Flnb, Foxc1, Gdf5, Hoxd10, Phex, Rhobtb3, Tbx4, Zbtb16
